Organism: Homo sapiens
Source: Enrichr library lncHUB lncRNA Co-Expression
Set type: genes whose expression correlates most with the named gene across public RNA-seq samples
Resource: https://amp.pharm.mssm.edu/lnchub/

Genes (100):
ADAM33, AGAP3, AKAP6, ALX1, ANXA5, AP1S2, ATP8B2, C10orf90, C1orf216, C8orf48, CALU, CD248, CD63, CEP295NL, CHCHD6, CHST11, CNIH3, CORO2B, CSPG4, CYTH3, EDNRB, EMP3, ETV5, FAM78B, FARP2,
FGF16, FMN1, GYPC, HMCN1, HMG20A, HPS4, HRK, IGSF11, INPP5F, LHFPL2, LIX1L, MAGEC1, MAGEC2, MC3R, MIA, MIA-RAB4B, MINAR1, MITF, MOK, MS4A13, MYEF2, MYO5A, NRG3, NRP2, OPN1SW,
OSTM1, PAGE5, PARVB, PHC2, PIP4P2, PKNOX2, PLEKHO2, PLOD3, PLXNC1, PRAME, PYROXD2, RAB3IL1, RHOJ, RLBP1, RNF144A, S100B, S1PR2, SCFD2, SDC3, SDCBP, SERPINE2, SGCD, SHC4, SLC24A5, SLC35B4,
SNCA, SOX10, SOX5, SPRY4, SRGAP2, SRPX, ST3GAL6, STK10, STXBP1, TBC1D7, TMEM229B, TP53TG3, TP53TG3B, TP53TG3C, TP53TG3E, TP53TG3F, TRIB2, TRIM51, TRIM51G, TTL, TWIST1, UBL3, VAT1, ZC3H13, ZNF280A

Gene set: LINC02330
